# Leydig cell

Organism: Danio rerio
Source: FishEnrichr library Phenotype GeneRIF
Set type: genes linked to the term through PubMed papers that mention both

Genes (11):
- amh (anti-Mullerian hormone)
- cyp11c1 (cytochrome P450, family 11, subfamily C, polypeptide 1)
- cyp17a1 (cytochrome P450 family 17 subfamily A member 1)
- cyp19a1a (cytochrome P450 family 19 subfamily A member 1a)
- cyp19a1b (cytochrome P450 family 19 subfamily A member 1b)
- dmrt1 (doublesex and mab-3 related transcription factor 1)
- foxl2a (forkhead box L2a)
- fshr (follicle stimulating hormone receptor)
- lhcgr (luteinizing hormone/choriogonadotropin receptor)
- pgr (progesterone receptor)
- rspo1 (R-spondin 1)
